Phenotype: dauer metabolism phenotype
Species: Caenorhabditis elegans
Database: WormBase phenotype annotations
Description: Animals exhibit variations in the chemical reactions and pathways that occur during the dauer life stage, compared to control.
Identifier: WBPhenotype:0001547
Synonyms: dauer metabolism abnormal; dauer metabolism variant
Parent terms: is a dauer larva physiology variant
Child terms with annotated genes: dauer pheromone production defective (3); dauer lifespan variant (627)
Further genes annotated only to more specific terms: 629

Genes whose perturbation gives this phenotype (3):
- daf-2 (Insulin-like receptor subunit beta;Protein kinase domain-containing protein;receptor protein-tyrosine kinase): (allele) WBPaper00042333
- djr-1.2 (Glutathione-independent glyoxalase DJR-1.2): (allele) WBPaper00042333
- hosl-1 (Hormone-sensitive lipase): (allele) WB:WBVar00251263
